protein modification process
Homo sapiens, Harmonizome dataset GO Biological Process Annotations 2015

The covalent alteration of one or more amino acids occurring in proteins, peptides and nascent polypeptides (co-translational, post-translational modifications). Includes the modification of charged tRNAs that are destined to occur in a protein (pre-translation modification). (Gene Ontology, GO_0036211)

Link: http://amigo.geneontology.org/amigo/term/GO:0036211
Set type: biological process

Genes (2310):
A4GALT, A4GNT, AAK1, AANAT, ABCA1, ABCA7, ABI1, ABI2, ABI3, ABL1, ABL2, ABO, ACP1, ACTL6A, ACVR1, ACVR1B, ACVR1C, ACVR2A, ACVR2B, ACVRL1, ADAM10, ADAMTS13, ADAMTS5, ADAMTS7, ADAMTSL1,
ADAMTSL4, ADCK1, ADCK2, ADCK5, ADH5, ADM2, ADPRH, ADPRHL1, AGA, AGBL1, AGBL2, AGBL4, AGBL5, AGTPBP1, AIPL1, AKAP13, AKT1, AKT2, AKT3, AKTIP, ALG1, ALG10, ALG10B, ALG11, ALG12,
ALG13, ALG14, ALG1L1P, ALG2, ALG3, ALG5, ALG6, ALG8, ALG9, ALK, ALKBH4, ALOX12B, ALPK1, ALPK2, ALPK3, AMBP, AMFR, AMHR2, ANAPC1, ANAPC10, ANAPC11, ANAPC13, ANAPC16, ANAPC2, ANAPC4,
ANAPC5, ANAPC7, ANKK1, ANXA1, APBB1, APOA1, APOA2, APP, ARAF, AREL1, ARF4, ARID4A, ARID4B, ARIH1, ARIH2, ARRB1, ARRB2, ARSA, ARSB, ARSD, ARSF, ARSG, ARSH, ARSI, ARSJ,
ARSK, ARSL, ART1, ART3, ART4, ART5, ASB1, ASB10, ASB11, ASB12, ASB13, ASB14, ASB15, ASB16, ASB17, ASB18, ASB2, ASB4, ASB5, ASB6, ASB7, ASB8, ASB9, ASH1L, ASH2L,
ASL, ASPH, ASPHD1, ASPHD2, ASXL1, ATAT1, ATE1, ATF2, ATG10, ATG12, ATG3, ATG4A, ATG4B, ATG4C, ATG4D, ATG5, ATG7, ATM, ATP23, ATP7A, ATR, ATXN3, ATXN3L, ATXN7, ATXN7L3,
AURKA, AURKB, AURKC, AVP, AXIN1, AXL, B3GALNT1, B3GALNT2, B3GALT1, B3GALT2, B3GALT4, B3GALT5, B3GALT6, B3GAT1, B3GAT2, B3GAT3, B3GLCT, B3GNT1, B3GNT2, B3GNT3, B3GNT4, B3GNT5, B3GNT6, B3GNT7, B3GNT8,
B3GNT9, B4GALNT1, B4GALNT2, B4GALT1, B4GALT2, B4GALT3, B4GALT4, B4GALT5, B4GALT6, B4GALT7, BABAM1, BAG6, BAP1, BARD1, BAZ1B, BAZ2A, BCKDK, BCL11A, BCL2, BCOR, BCR, BFAR, BGN, BHMT, BIRC2,
BIRC3, BIRC5, BIRC6, BIRC7, BIRC8, BLK, BLMH, BLOC1S1, BMP10, BMP2, BMP2K, BMP4, BMPR1A, BMPR1B, BMPR2, BMX, BRAF, BRAP, BRCA1, BRCA2, BRCC3, BRD1, BRD4, BRD8, BRMS1,
BRMS1L, BRPF1, BRPF3, BRSK1, BRSK2, BTBD1, BTG2, BTK, BTRC, BUB1, BUB1B, C1GALT1, C1GALT1C1, CAB39, CAD, CALR, CAMK1, CAMK1D, CAMK1G, CAMK2A, CAMK2B, CAMK2D, CAMK2G, CAMK4, CAMKK1,
CAMKK2, CAMKMT, CAMKV, CAND1, CAND2, CANX, CARM1, CASK, CBFB, CBL, CBLB, CBLC, CBLL1, CBLL2, CBX4, CBX8, CCDC126, CCL11, CCL2, CCL3, CCL5, CCL8, CCNB1, CCNB1IP1, CCND1,
CCNE1, CCNF, CCNH, CCNK, CCNT1, CD4, CDC14A, CDC14B, CDC16, CDC20, CDC23, CDC25A, CDC25B, CDC25C, CDC26, CDC27, CDC34, CDC42BPA, CDC42BPB, CDC42BPG, CDC7, CDC73, CDCA3, CDK1, CDK10,
CDK11A, CDK11B, CDK12, CDK13, CDK14, CDK15, CDK16, CDK17, CDK18, CDK19, CDK2, CDK20, CDK3, CDK4, CDK5, CDK5R1, CDK5RAP3, CDK6, CDK7, CDK8, CDK9, CDKL1, CDKL2, CDKL3, CDKL4,
CDKL5, CDKN1A, CDKN3, CDYL, CEP41, CEP43, CERT1, CFAP20, CFL1, CFP, CHD5, CHEK1, CHEK2, CHFR, CHM, CHML, CHRM1, CHRM3, CHST4, CHST5, CHUK, CHURC1-FNTB, CILK1, CISH, CIT,
CLIP3, CLK1, CLK2, CLK3, CLK4, CLOCK, CLSPN, CMAS, CNOT4, COG2, COG3, COG7, COL3A1, COP1, COPRS, COPS2, COPS3, COPS4, COPS5, COPS6, COPS7A, COPS7B, COPS8, COQ8B, CPA4,
CPE, CPNE3, CRBN, CREB1, CREBBP, CRIPTO, CRPPA, CRTAP, CRTC2, CRY1, CRY2, CSF1R, CSK, CSNK1A1, CSNK1A1L, CSNK1D, CSNK1G1, CSNK1G2, CSNK1G3, CSNK2A1, CSNK2A2, CSNK2A3, CSNK2B, CSTA, CTBP1,
CTCFL, CTDNEP1, CTDP1, CTDSP1, CTDSP2, CTH, CTR9, CTSA, CTSG, CTTNBP2NL, CTU1, CTU2, CUL1, CUL2, CUL3, CUL4A, CUL4B, CUL5, CUL7, CUL9, CWC27, CWH43, CXXC1, CYLD, DAB2IP,
DAD1, DAPK1, DAPK2, DAPK3, DAPP1, DBI, DCAF1, DCAF10, DCAF11, DCAF12, DCAF13, DCAF15, DCAF16, DCAF17, DCAF4, DCAF5, DCAF6, DCAF7, DCAF8, DCLK1, DCLK2, DCLK3, DCN, DCX, DDB1,
DDB2, DDOST, DDR1, DDR2, DDRGK1, DERL3, DGUOK, DHDDS, DHPS, DMAP1, DMPK, DNAAF10, DNAJC24, DNAJC6, DOHH, DOLK, DOLPP1, DOT1L, DPAGT1, DPH1, DPH2, DPH3, DPH5, DPH6, DPH7,
DPM1, DPM2, DPM3, DPY19L1, DPY19L2, DPY19L3, DPY19L4, DPY30, DR1, DSCC1, DSP, DSTYK, DTL, DTX1, DTX2, DTX3, DTX3L, DTX4, DUSP1, DUSP10, DUSP11, DUSP12, DUSP13B, DUSP14, DUSP15,
DUSP16, DUSP18, DUSP19, DUSP2, DUSP21, DUSP22, DUSP23, DUSP26, DUSP28, DUSP29, DUSP3, DUSP4, DUSP5, DUSP6, DUSP7, DUSP8, DUSP9, DYRK1A, DYRK1B, DYRK2, DYRK3, DYRK4, DZIP3, E4F1, EDEM1,
EDEM2, EDEM3, EED, EEF2, EEF2KMT, EFEMP1, EGF, EGFLAM, EGFR, EGLN1, EGLN2, EGLN3, EGR2, EHHADH, EHMT1, EHMT2, EIF2A, EIF2AK1, EIF2AK2, EIF2AK3, EIF2AK4, EIF2S1, EIF3F, EIF5A, EIF5A2,
ELK4, ELOB, ELP1, ELP3, ELP4, ENC1, ENTPD5, ENY2, EOGT, EP300, EP400, EPB42, EPC1, EPHA1, EPHA10, EPHA2, EPHA3, EPHA4, EPHA5, EPHA6, EPHA7, EPHA8, EPHB1, EPHB2, EPHB3,
EPHB4, EPHB6, EPO, ERBB2, ERBB3, ERBB4, ERC1, ERCC2, ERCC3, ERCC8, ERG, ERN1, ERN2, ERO1A, ESCO1, ESCO2, ETF1, ETFBKMT, EVPL, EXT1, EXT2, EXTL1, EYA1, EYA2, EYA3,
EYA4, EZH1, EZH2, F10, F13A1, F2, F2R, F7, F9, FAM20C, FAM76B, FANCF, FANCL, FASTK, FASTKD1, FASTKD2, FASTKD3, FASTKD4, FASTKD5, FBL, FBXL12, FBXL14, FBXL15, FBXL2, FBXL21P,
FBXL22, FBXL3, FBXL5, FBXL6, FBXL7, FBXO10, FBXO11, FBXO2, FBXO21, FBXO22, FBXO24, FBXO25, FBXO3, FBXO30, FBXO31, FBXO32, FBXO33, FBXO4, FBXO40, FBXO43, FBXO45, FBXO6, FBXO7, FBXO9, FBXW11,
FBXW2, FBXW5, FBXW7, FBXW8, FEM1A, FEM1B, FEM1C, FER, FES, FGFR1, FGFR2, FGFR3, FGFR4, FGR, FICD, FKBP10, FKBP11, FKBP14, FKBP1A, FKBP1B, FKBP2, FKBP3, FKBP4, FKBP5, FKBP6,
FKBP7, FKBP8, FKBP9, FKBPL, FKRP, FKTN, FLT1, FLT3, FLT4, FN1, FNIP2, FNTA, FOXO1, FRK, FURIN, FUT1, FUT2, FUT3, FUT4, FUT5, FUT6, FUT7, FUT8, FUT9, FXN,
FYB1, FYN, FZR1, G2E3, GAD1, GAK, GAL3ST1, GALNT1, GALNT10, GALNT11, GALNT12, GALNT13, GALNT14, GALNT15, GALNT16, GALNT17, GALNT18, GALNT2, GALNT3, GALNT5, GALNT6, GALNT7, GALNT8, GALNT9, GALNTL5,
GALNTL6, GAN, GANAB, GAPDH, GAS6, GBGT1, GCNT1, GCNT2, GCNT3, GCNT4, GCNT7, GDF2, GDF6, GDF7, GFPT1, GFPT2, GGCX, GHR, GLB1, GLRX, GLYCTK, GMFB, GMFG, GMPPA, GMPPB,
GNE, GNMT, GNPNAT1, GOLGA7, GPAA1, GPHN, GPS1, GPX1, GRK1, GRK2, GRK3, GRK4, GRK5, GRK6, GRK7, GRM5, GSK3A, GSK3B, GSPT1, GTF2H1, GTF2H3, GTF2H4, GTF3C4, GUCY2C, GUCY2D,
GUCY2F, GXYLT1, GXYLT2, HACE1, HASPIN, HAT1, HCFC1, HCK, HCST, HDAC1, HDAC10, HDAC11, HDAC2, HDAC3, HDAC4, HDAC5, HDAC6, HDAC7, HDAC8, HDAC9, HECTD1, HECTD2, HECTD3, HECW1, HECW2,
HEMK1, HEMK2, HERC1, HERC2, HERC3, HERC4, HERC5, HERC6, HHAT, HIF1AN, HIPK1, HIPK2, HIPK3, HIPK4, HLCS, HLTF, HMBS, HMGA2, HOPX, HS3ST5, HSF1, HSF4, HUNK, HUS1, HUWE1,
ICMT, IFIH1, IFNL4, IGF1R, IGFBP3, IKBKB, IKBKE, IL12RB1, IL12RB2, IL15, IL17A, IL21, IL24, ILF3, ILK, ILKAP, ING3, ING4, ING5, INSR, INSRR, IP6K3, IRAK1, IRAK2, IRAK3,
IRAK4, IRF4, ISG15, ITCH, ITK, ITPKA, IVL, JADE1, JADE2, JADE3, JAK1, JAK2, JAK3, JMJD6, JOSD2, KALRN, KANSL1, KANSL2, KANSL3, KAT14, KAT2A, KAT2B, KAT5, KAT6A, KAT6B,
KAT7, KAT8, KBTBD13, KCNE1, KCTD10, KCTD11, KCTD13, KDM1A, KDM1B, KDM2A, KDM2B, KDM3A, KDM4A, KDM4C, KDM4D, KDM5B, KDM5C, KDM5D, KDM6A, KDM6B, KDM7A, KDM8, KDR, KEAP1, KIT,
KLHL10, KLHL12, KLHL13, KLHL15, KLHL17, KLHL2, KLHL20, KLHL21, KLHL22, KLHL25, KLHL3, KLHL36, KLHL41, KLHL42, KLHL7, KLHL8, KLHL9, KMT2A, KMT2B, KMT2C, KMT2D, KMT2E, KMT5A, KMT5B, KMT5C,
KSR1, KSR2, LARGE1, LARGE2, LATS1, LATS2, LCK, LCMT1, LDB1, LEF1, LEO1, LEP, LHPP, LIAS, LIAT1, LIF, LIMK1, LIMK2, LIPE, LIPT1, LIPT2, LMAN1, LMF1, LMO7, LMTK1,
LMTK2, LMTK3, LNPEP, LNX1, LORICRIN, LOX, LOXL1, LOXL2, LRP2, LRR1, LRRC41, LRRK1, LRRK2, LRSAM1, LTK, LTN1, LYN, LYPLA1, LYPLAL1, MACROD1, MACROD2, MAGT1, MAK, MALT1, MAMDC2,
MAML1, MAN1A1, MAN1A2, MAN1B1, MAN1C1, MAN2A1, MAN2A2, MAN2B1, MANBA, MANEA, MAP2K1, MAP2K2, MAP2K3, MAP2K4, MAP2K5, MAP2K6, MAP2K7, MAP3K1, MAP3K10, MAP3K11, MAP3K12, MAP3K13, MAP3K14, MAP3K15, MAP3K19,
MAP3K2, MAP3K20, MAP3K21, MAP3K3, MAP3K4, MAP3K5, MAP3K6, MAP3K7, MAP3K8, MAP3K9, MAP4K1, MAP4K2, MAP4K3, MAP4K4, MAP4K5, MAP6D1, MAPK1, MAPK10, MAPK11, MAPK12, MAPK13, MAPK14, MAPK15, MAPK3, MAPK4,
MAPK6, MAPK7, MAPK8, MAPK8IP1, MAPK9, MAPKAPK2, MAPKAPK3, MAPKAPK5, MARCHF1, MARCHF10, MARCHF11, MARCHF2, MARCHF3, MARCHF4, MARCHF5, MARCHF6, MARCHF7, MARCHF8, MARCHF9, MARK1, MARK2, MARK3, MARK4, MAST1, MAST2,
MAST3, MAST4, MASTL, MATK, MBD3, MBIP, MBOAT4, MCFD2, MCRS1, MDH2, MDM2, MDP1, MEAF6, MECP2, MED24, MED8, MELK, MEN1, MERTK, MET, METAP1, METAP1D, METAP2, METTL18, METTL21A,
METTL21C, MEX3B, MGAT1, MGAT2, MGAT3, MGAT4A, MGAT4B, MGAT4C, MGAT5, MGAT5B, MGRN1, MIB1, MIB2, MID2, MINK1, MKNK1, MKNK2, MKRN1, MKRN2, MKRN3, MLEC, MLKL, MMD, MMD2, MMP15,
MNAT1, MOB1B, MOCS3, MOGS, MOK, MORC3, MORF4L1, MOS, MPI, MPPE1, MSL1, MSL2, MSL3, MSRA, MST1R, MT3, MTA2, MTFMT, MTM1, MTMR1, MTMR14, MTMR2, MTMR3, MTMR4, MTMR6,
MTMR7, MTMR8, MTOR, MUC1, MUC13, MUC15, MUC16, MUC17, MUC2, MUC20, MUC21, MUC4, MUC5B, MUC6, MUC7, MUCL1, MUL1, MUSK, MVD, MYCBP2, MYLIP, MYLK, MYLK2, MYLK3, MYLK4,
MYO3A, MYO3B, MYOD1, MYSM1, NAA10, NAA11, NAA15, NAA16, NAA20, NAA30, NAA50, NAA60, NACC2, NAE1, NAGPA, NAIP, NANP, NANS, NAT16, NAT8, NAT8B, NCK1, NCOA1, NCOA2, NCOA3,
NDNF, NDUFAB1, NEDD4, NEDD4L, NEDD8, NEK1, NEK10, NEK11, NEK2, NEK3, NEK4, NEK5, NEK6, NEK7, NEK8, NEK9, NEU1, NEU2, NEU3, NEU4, NEURL1, NEURL1B, NEURL2, NEURL3, NEUROD2,
NEXN, NFE2L2, NFS1, NHLRC1, NIM1K, NKTR, NLK, NLRC4, NMT1, NMT2, NNAT, NOS1, NOS2, NPC1, NPEPPS, NPL, NPR1, NPR2, NPRL2, NPTN, NRBP1, NRBP2, NRK, NSD1, NSD2,
NSD3, NSMCE1, NSMCE2, NTAQ1, NTMT1, NTMT2, NTRK1, NTRK2, NTRK3, NUAK1, NUAK2, NUB1, NUPR1, NUS1, OAS2, OBSCN, OGA, OGFOD1, OGT, OOEP, OPN1SW, OPN3, OPN4, OPN5, OS9,
OSM, OSTC, OTUB1, OTUB2, OTUD1, OTUD3, OTUD4, OTUD5, OTUD6A, OTUD7A, OTUD7B, OTULIN, OXSR1, P2RX7, P3H1, P3H2, P3H3, P4HA1, P4HA2, P4HA3, P4HB, PADI1, PADI2, PADI3, PADI4,
PADI6, PAF1, PAK1, PAK2, PAK3, PAK4, PAK5, PAK6, PARK7, PARP1, PARP10, PARP16, PARP2, PARP3, PARP4, PASK, PAX6, PAXIP1, PBK, PCGF1, PCGF2, PCK1, PCMT1, PCMTD1, PCMTD2,
PCNP, PDF, PDGFB, PDGFRA, PDGFRB, PDIA2, PDIA3, PDIK1L, PDK1, PDK2, PDK3, PDK4, PDP1, PDP2, PDPK1, PDXP, PDZD4, PDZRN3, PDZRN4, PEAK1, PELI1, PELI2, PELI3, PER1, PER2,
PGAP1, PGAP2, PGAP3, PGGT1B, PGM3, PGP, PHB1, PHC1, PHEX, PHF2, PHF20, PHF8, PHKA1, PHKA2, PHKB, PHKG1, PHKG2, PHLPP2, PHPT1, PIAS1, PIAS2, PIAS3, PIAS4, PICK1, PIGA,
PIGB, PIGC, PIGF, PIGG, PIGH, PIGK, PIGL, PIGM, PIGN, PIGO, PIGP, PIGQ, PIGS, PIGT, PIGU, PIGV, PIGW, PIGX, PIGY, PIGZ, PIK3C3, PIK3CA, PIK3CD, PIK3CG, PIK3R1,
PIK3R4, PIM1, PIM2, PIM3, PIN1, PIN4, PINK1, PJA1, PJA2, PKD1, PKDCC, PKMYT1, PKN1, PKN2, PKN3, PLAT, PLAUR, PLK1, PLK2, PLK3, PLK4, PLK5, PLOD1, PLOD2, PLOD3,
PLPP1, PML, PMM1, PMM2, PNCK, POC1B-GALNT4, POFUT1, POFUT2, POFUT3, POFUT4, POGLUT1, POLE3, POLE4, POMGNT1, POMGNT2, POMK, POMT1, POMT2, POR, PPEF1, PPEF2, PPIA, PPIAL4A, PPIAL4D, PPIB,
PPIC, PPID, PPIE, PPIF, PPIG, PPIH, PPIL1, PPIL2, PPIL3, PPIL4, PPIL6, PPM1A, PPM1B, PPM1D, PPM1E, PPM1F, PPM1G, PPM1J, PPM1K, PPM1L, PPM1M, PPME1, PPP1CA, PPP1CB, PPP1CC,
PPP1R12A, PPP2CA, PPP2CB, PPP2R1A, PPP2R2A, PPP2R3A, PPP3CA, PPP3CB, PPP4R1, PPP4R2, PPP4R3A, PPP4R3B, PPP5C, PPP6C, PPT1, PPWD1, PRAG1, PRDM14, PRDM2, PRDM5, PRDM6, PRDM7, PRDM8, PRDM9, PRDX3,
PRDX4, PREB, PRKAA1, PRKAA2, PRKAB1, PRKAB2, PRKACA, PRKACB, PRKACG, PRKAG1, PRKAG2, PRKAG3, PRKAR1B, PRKCA, PRKCB, PRKCD, PRKCE, PRKCG, PRKCH, PRKCI, PRKCQ, PRKCSH, PRKCZ, PRKD1, PRKD2,
PRKD3, PRKDC, PRKG1, PRKG2, PRKN, PRKRA, PRKX, PRLR, PRMT1, PRMT2, PRMT3, PRMT5, PRMT6, PRMT7, PRMT8, PRMT9, PROC, PROS1, PROZ, PRP4K, PRPF19, PSEN1, PSKH1, PSKH2, PSMA1,
PSMA2, PSMA3, PSMA4, PSMA5, PSMA6, PSMA7, PSMA8, PSMB1, PSMB10, PSMB11, PSMB2, PSMB3, PSMB4, PSMB5, PSMB6, PSMB7, PSMB8, PSMB9, PSMC1, PSMC2, PSMC3, PSMC4, PSMC5, PSMC6, PSMD1,
PSMD10, PSMD11, PSMD12, PSMD13, PSMD14, PSMD2, PSMD3, PSMD4, PSMD5, PSMD6, PSMD7, PSMD8, PSMD9, PSME1, PSME2, PSME3, PSME4, PSMF1, PTAR1, PTEN, PTK2, PTK2B, PTK6, PTK7, PTP4A1,
PTP4A2, PTP4A3, PTPA, PTPDC1, PTPMT1, PTPN1, PTPN11, PTPN12, PTPN13, PTPN14, PTPN18, PTPN2, PTPN20, PTPN21, PTPN22, PTPN23, PTPN3, PTPN4, PTPN5, PTPN6, PTPN7, PTPN9, PTPRA, PTPRB, PTPRC,
PTPRD, PTPRE, PTPRF, PTPRG, PTPRJ, PTPRK, PTPRM, PTPRN, PTPRN2, PTPRO, PTPRR, PTPRS, PTPRT, PTPRU, PTPRZ1, PXK, PXN, PYURF, QPCT, QPCTL, RAB3B, RAB3D, RAB40A, RAB40AL, RAB40B,
RAB40C, RAB6A, RABGEF1, RABGGTA, RABGGTB, RAD18, RAF1, RAG1, RANBP2, RARA, RBBP5, RBBP6, RBCK1, RBX1, RC3H1, RC3H2, RCHY1, RCOR1, RELN, REST, RET, RFFL, RFT1, RFWD3, RGR,
RHBDD1, RHO, RICTOR, RIMKLA, RIMKLB, RING1, RIOK1, RIOK2, RIOK3, RIOX1, RIPK1, RIPK2, RIPK3, RLIM, RNASEL, RNF10, RNF103, RNF11, RNF111, RNF114, RNF115, RNF121, RNF123, RNF125, RNF126,
RNF128, RNF13, RNF130, RNF133, RNF135, RNF138, RNF139, RNF14, RNF141, RNF144A, RNF144B, RNF146, RNF149, RNF151, RNF152, RNF167, RNF168, RNF169, RNF170, RNF175, RNF180, RNF181, RNF182, RNF185, RNF187,
RNF19A, RNF19B, RNF2, RNF20, RNF208, RNF212, RNF213, RNF216, RNF217, RNF220, RNF25, RNF31, RNF34, RNF38, RNF4, RNF40, RNF41, RNF43, RNF5, RNF6, RNF7, RNF8, RNGTT, ROCK1, ROCK2,
ROR1, ROR2, RORC, ROS1, RPAP2, RPN1, RPN2, RPRD1A, RPRD1B, RPS27A, RPS6KA1, RPS6KA2, RPS6KA3, RPS6KA4, RPS6KA5, RPS6KA6, RPS6KB1, RPS6KB2, RPS6KC1, RPS6KL1, RRH, RSRC1, RTF1, RUNX3, RUSC1,
RUVBL1, RUVBL2, RXYLT1, RYBP, RYK, SAE1, SALL1, SAP130, SAR1B, SASH1, SATB1, SBF1, SBK1, SBK2, SBK3, SCYL1, SCYL2, SCYL3, SDF2, SDHAF2, SEC13, SEC23A, SEC24A, SEC24B, SEC24C,
SEC24D, SEC31A, SENP1, SENP2, SENP5, SENP6, SENP8, SEPHS1, SERP1, SETD1A, SETD1B, SETD2, SETD3, SETD6, SETD7, SETDB1, SETDB2, SETMAR, SFPQ, SGF29, SGK1, SGK2, SH3RF1, SH3RF2, SHARPIN,
SHC1, SHPRH, SIAH1, SIAH2, SIK2, SIK3, SIN3A, SIN3B, SIRT1, SIRT2, SIRT3, SIRT4, SIRT5, SIRT6, SIRT7, SKIC8, SKP1, SKP2, SLC17A5, SLC35A1, SLC35H1, SLK, SMAD1, SMAD2, SMAD5,
SMAD7, SMAD9, SMARCA4, SMARCAD1, SMG1, SMURF1, SMURF2, SMYD1, SMYD2, SMYD3, SNRK, SNRPD3, SOCS1, SOCS2, SOCS3, SOCS4, SOCS5, SOCS6, SOCS7, SOX9, SPEG, SPI1, SPOCK2, SPOCK3, SPON1,
SPOP, SPOPL, SPRR1A, SPRR1B, SPRR3, SPRR4, SPSB1, SPSB2, SPSB3, SPSB4, SPTBN1, SQSTM1, SRC, SRCAP, SRD5A3, SRMS, SRPK1, SRPK2, SRPK3, SSH1, SSH2, SSH3, SSU72, ST3GAL1, ST3GAL2,
ST3GAL3, ST3GAL4, ST3GAL5, ST3GAL6, ST6GAL1, ST6GAL2, ST6GALNAC1, ST6GALNAC2, ST6GALNAC3, ST6GALNAC4, ST6GALNAC5, ST6GALNAC6, ST8SIA1, ST8SIA2, ST8SIA3, ST8SIA4, ST8SIA5, ST8SIA6, STAMBP, STAT4, STAT5A, STK10, STK11, STK16, STK17A,
STK17B, STK24, STK25, STK26, STK3, STK31, STK32A, STK32B, STK32C, STK33, STK35, STK36, STK38, STK38L, STK39, STK4, STK40, STKLD1, STRADA, STRADB, STS, STT3A, STT3B, STUB1, STYK1,
STYX, STYXL1, STYXL2, SUDS3, SUMF1, SUMF2, SUMO1, SUMO2, SUMO3, SUMO4, SUPT3H, SUPT7L, SUV39H1, SUV39H2, SUZ12, SYK, SYVN1, TADA1, TADA2A, TADA3, TAF1, TAF10, TAF1L, TAF5, TAF5L,
TAF6L, TAF9, TAOK1, TAOK2, TAOK3, TBCK, TBK1, TBL1X, TBL1XR1, TBL1Y, TCF3, TEC, TEK, TESK1, TESK2, TET1, TET2, TET3, TEX14, TGFB1, TGFB2, TGFBR1, TGFBR2, TGFBR3, TGM1,
TGM2, TGM3, TGM4, TGM5, TGM6, TGM7, THBS1, TIE1, TIMM50, TIPARP, TLK1, TLK2, TLR2, TLR3, TLR4, TLR7, TLR9, TMEM115, TMEM129, TMEM165, TNFAIP1, TNFAIP3, TNIK, TNK1, TNK2,
TNKS, TNKS2, TOPORS, TOR1A, TP53RK, TPGS1, TPP2, TPST1, TPST2, TPTE, TPTE2, TRABD2A, TRABD2B, TRAF2, TRAF3, TRAF4, TRAF5, TRAF6, TRAF7, TRAIP, TRAK1, TRAK2, TRIB1, TRIB2, TRIB3,
TRIM11, TRIM13, TRIM16, TRIM17, TRIM2, TRIM21, TRIM22, TRIM23, TRIM24, TRIM25, TRIM27, TRIM28, TRIM3, TRIM31, TRIM32, TRIM33, TRIM36, TRIM37, TRIM38, TRIM39, TRIM4, TRIM40, TRIM41, TRIM5, TRIM56,
TRIM58, TRIM62, TRIM63, TRIM68, TRIM69, TRIM71, TRIM8, TRIM9, TRIML1, TRIML2, TRIO, TRIOBP, TRIP12, TRMT112, TRPC4AP, TRPM4, TRPM6, TRPM7, TRRAP, TSG101, TSPAN17, TSSK1B, TSSK2, TSSK3, TSSK4,
TSSK6, TTBK1, TTBK2, TTC3, TTC9B, TTK, TTL, TTLL1, TTLL10, TTLL11, TTLL12, TTLL2, TTLL3, TTLL4, TTLL5, TTLL6, TTLL7, TTLL9, TTN, TULP4, TUSC3, TXK, TYK2, TYRO3, UAP1,
UBA1, UBA2, UBA3, UBA5, UBA52, UBA6, UBA7, UBAC1, UBASH3B, UBB, UBC, UBD, UBE2A, UBE2B, UBE2C, UBE2D1, UBE2D2, UBE2D3, UBE2D4, UBE2E1, UBE2E2, UBE2E3, UBE2F, UBE2G1, UBE2G2,
UBE2H, UBE2I, UBE2J1, UBE2J2, UBE2K, UBE2L3, UBE2L6, UBE2M, UBE2N, UBE2NL, UBE2O, UBE2Q1, UBE2Q2, UBE2QL1, UBE2R2, UBE2S, UBE2T, UBE2U, UBE2V2, UBE2W, UBE2Z, UBE3A, UBE3B, UBE3C, UBE3D,
UBE4A, UBE4B, UBL4A, UBL5, UBOX5, UBR1, UBR2, UBR3, UBR4, UBR5, UBR7, UCHL1, UCHL5, UEVLD, UFC1, UFL1, UFM1, UGGT1, UGGT2, UHMK1, UHRF1, UHRF2, UIMC1, ULK1, ULK2,
ULK3, ULK4, UNKL, URM1, USP1, USP10, USP11, USP12, USP13, USP14, USP15, USP16, USP17L10, USP17L11, USP17L12, USP17L13, USP17L17, USP17L18, USP17L19, USP17L2, USP17L20, USP17L21, USP17L22, USP17L5, USP18,
USP19, USP2, USP20, USP21, USP22, USP24, USP25, USP26, USP28, USP29, USP3, USP30, USP31, USP32, USP33, USP34, USP35, USP36, USP37, USP38, USP4, USP40, USP42, USP43, USP44,
USP45, USP46, USP47, USP48, USP49, USP5, USP51, USP6, USP7, USP8, USP9X, USP9Y, USPL1, UST, UTY, UVSSA, VCP, VCPIP1, VCPKMT, VEGFB, VHL, VKORC1, VKORC1L1, VRK1, VRK2,
VRK3, WAC, WDR45, WDR45B, WDR48, WDR5, WDR82, WDSUB1, WDTC1, WEE1, WEE2, WHR1, WIPI1, WIPI2, WNK1, WNK2, WNK3, WNK4, WNT11, WNT4, WNT5A, WSB1, WSB2, WWP1, WWP2,
WWTR1, XIAP, YEATS2, YEATS4, YES1, YOD1, ZAP70, ZBTB16, ZC3HC1, ZDHHC1, ZDHHC12, ZDHHC14, ZDHHC15, ZDHHC16, ZDHHC17, ZDHHC18, ZDHHC2, ZDHHC20, ZDHHC21, ZDHHC22, ZDHHC23, ZDHHC3, ZDHHC5, ZDHHC6, ZDHHC7,
ZDHHC8, ZDHHC9, ZER1, ZFP91, ZNF335, ZNRF1, ZNRF2, ZNRF3, ZRANB1, ZSWIM2
